positive regulation of histone H4-K20 methylation (GO:0070512)
Homo sapiens, miEAA, GO Annotations indirect mature

microRNAs (26):
hsa-miR-212-3p hsa-miR-15a-5p hsa-miR-20b-5p hsa-miR-192-5p hsa-miR-125a-3p hsa-miR-26a-5p hsa-miR-99b-3p hsa-miR-34a-5p hsa-miR-1297 hsa-miR-4465 hsa-miR-186-5p hsa-miR-193b-3p hsa-miR-498-5p hsa-miR-146a-5p hsa-miR-484 hsa-miR-6872-3p hsa-miR-26b-5p hsa-miR-181a-5p hsa-miR-21-5p hsa-miR-215-5p hsa-miR-16-5p hsa-miR-335-5p hsa-miR-10b-5p hsa-miR-4726-3p hsa-miR-24-3p
hsa-miR-483-3p
